Organism: Homo sapiens
Source: Harmonizome dataset CTD Gene-Chemical Interactions
Set type: chemical
Association: gene-chemical associations by manual literature curation
Measurement: association by literature curation

Genes (19):
CYP3A4, CYP2C19, BAX, MPG, PARP2, ABCB1, PTEN, EGFR, BRCA1, TDP1, ATM, CYP2D6, CYP1A2, ERCC4, H2AX, PARP1, ERCC1, BAK1, BCL2L1

Gene list: 2-((R)-2-methylpyrrolidin-2-yl)-1H-benzimidazole-4-carboxamide
Link: http://ctdbase.org/detail.go?type=chem&acc=C521013
